# TPKI-39

Organism: Homo sapiens
Source: Probes & Drugs

Targets (9):
- CIT (citron rho-interacting serine/threonine kinase): inhibitor
- CSF1R (colony stimulating factor 1 receptor): inhibitor
- DDR1 (discoidin domain receptor tyrosine kinase 1): inhibitor
- DDR2 (discoidin domain receptor tyrosine kinase 2): inhibitor; biochemical pActivity 6.14
- FLT1 (fms related receptor tyrosine kinase 1): inhibitor
- KDR (kinase insert domain receptor): inhibitor; biochemical pActivity 7.28
- KIT (KIT proto-oncogene, receptor tyrosine kinase): inhibitor
- PDGFRA (platelet derived growth factor receptor alpha): inhibitor
- PDGFRB (platelet derived growth factor receptor beta): inhibitor; biochemical pActivity 6.07
